Disease: Ectodermal dysplasia-pili torti-cutaneous syndactyly syndrome
Species: Homo sapiens
Database: Orphanet rare diseases and associated genes
Description: Ectodermal dysplasia-syndactyly syndrome is a rare, genetic ectodermal dysplasia syndrome characterized by sparse to absent scalp hair, eyebrows, and eyelashes (with pili torti when present), widely spaced, conical-shaped teeth with peg-shaped, conical crowns and enamel hypoplasia and palmoplantar hyperkeratosis, associated with partial cutaneous syndactyly in hands and feet.
Identifier: ORPHA:247820
Parent terms: is a Ectodermal dysplasia syndrome

Associated genes (1):
- NECTIN4 (nectin cell adhesion molecule 4): disease-causing germline mutation(s), PMID:20691405 PMID:21346770
